Organism: Homo sapiens
Source: Orphanet rare diseases and associated genes

Associated genes (1):
- MUTYH (mutY DNA glycosylase): disease-causing germline mutation(s), PMID:17489848

Disease: MUTYH-related polyposis
Identifier: ORPHA:247798
Parent terms: is a Intestinal polyposis syndrome
